regulation of peptide transport (GO:0090087)
Caenorhabditis elegans, WormEnrichr library GO Biological Process 2018

Set type: genes annotated to a Gene Ontology biological process

Genes (9):
- B0041.5 (Solute carrier family 35 member F5)
- F54C9.7 (uncharacterized protein)
- gpx-1 (Glutathione peroxidase 1)
- hid-1 (Protein HID1)
- ltah-1.2 (Peptidase M1 leukotriene A4 hydrolase/aminopeptidase C-terminal domain-containing protein)
- mif-3 (MIF-like protein mif-3)
- nhx-2 (Na(+)/H(+) exchanger protein 2)
- nspg-6 (DUF19 domain-containing protein)
- rme-6 (Receptor-mediated endocytosis protein 6)
